Gene set: PMC4496176-oncotarget-06-8687-s002.xls-breast down-regulated-Unnamed 9
Species: Homo sapiens
Database: Enrichr library Rummagene signatures
Study: PMC4496176
Set type: gene sets mined from supplementary tables of open-access papers
Resource: https://rummagene.com/

Labelled down (17):
- CYP27B1 (cytochrome P450 family 27 subfamily B member 1)
- CYP2R1 (cytochrome P450 family 2 subfamily R member 1)
- DHCR24 (24-dehydrocholesterol reductase)
- DHCR7 (7-dehydrocholesterol reductase)
- EBP (EBP cholestenol delta-isomerase)
- FAXDC2 (fatty acid hydroxylase domain containing 2)
- FDFT1 (farnesyl-diphosphate farnesyltransferase 1)
- HSD17B7 (hydroxysteroid 17-beta dehydrogenase 7)
- LIPA (lipase A, lysosomal acid type)
- LSS (lanosterol synthase)
- MSMO1 (methylsterol monooxygenase 1)
- NSDHL (NAD(P) dependent 3-beta-hydroxysteroid dehydrogenase NSDHL)
- SC5D (sterol-C5-desaturase)
- SOAT1 (sterol O-acyltransferase 1)
- SOAT2 (sterol O-acyltransferase 2)
- SQLE (squalene epoxidase)
- TM7SF2 (transmembrane 7 superfamily member 2)
